Transcription factor: EPAS1 (endothelial PAS domain protein 1)
Species: Homo sapiens
Database: ChEA3, ReMap ChIP-seq library
Content: genes near the strongest ChIP-seq peaks of the factor, merged over experiments

Putative targets (1452):
MT-TG, MT-ND3, MT-TR, MT-ND4L, MT-ND4, MT-CO3, MT-ATP6, MT-ATP8, MT-TK, MT-TH, MT-TS2, MT-TL2, MT-ND5, MT-CO2, MT-TD, MT-TS1, MT-CO1, MT-TY, MT-TC, MT-TN, MT-TA, MT-TW, MT-ND2, MT-TM, MT-TQ,
MT-TI, MT-ND1, MT-TL1, MT-ND6, MT-TE, MT-CYB, MT-TT, MT-TP, MT-RNR2, MT-TV, MT-RNR1, MT-TF, BHLHE40-AS1, BHLHE40, DDIT4-AS1, DDIT4, ZNF649, ZNF613, ZNF614, ZNF615, ANGPTL4, ZNF649-AS1, ZNF577, PKM, MIR4477A,
RNU1-7P, LINC01714, EGLN3-AS1, RNA5SP530, RARA, RNU4-90P, ZNF350, TCP11L1, AMPD3, PLIN2, LINC02348, IGKV2D-40, MIR8078, LIMD1, NDST1, NDST1-AS1, SERPINE1, ADM, WFIKKN1, MIR4477B, LINC03040, MFNG, ERGIC1, CARD10, KANK3,
MIR4293, MIR4999, RAB11B, SLC2A1-DT, MIR3648-1, SLC2A1, PDLIM4, ZNF395, RAB11B-AS1, ZNF350-AS1, FOSL2, RNA5SP284, RNU6-993P, SLC11A1, METTL26, B9D2, MCRIP2, NARF, MIR6724-1, CA12, MIR6724-2, TRIB1, SBF2, CYTH4, UBC,
CATIP-AS1, ALDOA, CTDSP1, MIR5188, MIR7854, MIR378G, SMAD3, ZMYND8, TNFRSF10D, NIBAN2, RRP12, KNL1, RNU1-38P, P4HA1, HILPDA, PGAM1, THAP4, LDHA, DARS1-AS1, HIF1A-AS2, ATG4B, KDM3A, NOL3, LINC01004, SEC24A,
CXXC1, RN7SL346P, CCDC107, GAPDH, LINC00886, KDM4B, APBB1IP, RIPK4, SAR1B, KCNN1, LINC00881, CITED2, DARS1, GBE1, RARA-AS1, TEX41, CCNG2, MTFP1, KMT2E, GASAL1, KMT2E-AS1, SBF2-AS1, KRCC1, DYNC2I1, C8orf58,
CSRNP1, RN7SKP16, FGGY, HM13, RNF215, SLC43A3, ZNF292, RNU6-564P, NARF-AS1, CP, IRF2BP2, LINC02274, UPP1, MIR5707, LINC01814, PTPRJ, CYBC1, TLCD3B, LINC01154, IGKV1D-39, MIR3605, LINC00963, LINC01022, SH3BP2, RELT,
DYNLL1, SRSF9, NARF-IT1, MIR26B, SEMA4B, ATOH8, RNF223, TNFSF14, ACP5, HSF4, DPP9, LINC01220, CPNE7, MBD1, LINC00330, GHRH, LINC02568, KCNA10, MAB21L3, MIR3159, CCAR2, PTPN12, TGFB1, SIT1, LINC02029,
NR4A3, PTPRN2, SLCO4A1, RIC1, RNU6-1187P, PELATON, MIR5684, JUNB, MIR4748, BCKDHA, EXOSC5, RNU6-1018P, RHBDF2, ZNF511, FBP1, NEDD9, RPL19, CXXC5, LEKR1, TMEM44-AS1, DAB2IP, RPS14, IZUMO4, TTYH3, MOB3A,
PDXK, PEDS1, PEDS1-UBE2V1, ZNF511-PRAP1, CDC6, EXD3, CXXC5-AS1, TRADD, NOXA1, DEPDC7, PPP4C, WDR90, FBXL8, SMYD1, FOS, RBCK1, ZNG1F, CD72, TNNI2, LSP1, KIAA0087, SNAPC1, ITGB5-AS1, CACNB1, TMEM91,
MIR8075, RAP2B, TTC1, LINC02280, CATIP-AS2, HK2, MIR1265, LRRC75A, GRAMD2A, IL1R2, SLC7A5, CLIP4, RNU7-54P, HM13-AS1, TUBGCP2, LINC01270, MIR6769A, EDN2, VSIR, ITGA5, NUDT13, MACC1, CATIP, RNU6-1311P, MATCAP1,
SYT8, GADD45B, PRDX2, RN7SL22P, ZNF627, NRAV, ELOF1, CCN4, KIAA0930, RN7SL254P, PIEZO1, TMEM45A, MIR6822, JUN, ESYT2, PDGFB, JUN-DT, MIR4674, NALT1, MIR3174, RNU6-178P, DNAH17, DNAJB12, TRABD2A, NOTCH1,
CNNM4, CA9, LINC01273, A3GALT2, TMSB10, RNU7-55P, LINC00184, LUCAT1, SLC2A5, LINC02205, ICAM1, ICAM4, ICAM5, STAC2, RNU7-124P, SLC22A4, LINC02068, NEK6, DAW1, MET, LINC00390, SMIM2-AS1, CCDC124, MIR4298, LINC01127,
LDHC, AANAT, ARHGEF39, UBE2O, GSDME, IMP3, FANCE, BTBD16, SYNPO, LINC01754, MIR4668, RNU6ATAC2P, P4HA2, OR7E47P, PTGR2, RNASEH2A, ZNF710, STARD5, LINC02213, MRPL33, TMC3-AS1, RNA5SP185, TGFBI, SNX33, ZNF585A,
FIMP1, DOC2A, B3GNT9, DGKD, MIR7846, PDLIM2, TNFRSF1B, EXOC3L1, EXOSC1, MIR6775, ZDHHC16, RNU6-384P, VEGFA, LUARIS, RNU6-927P, SNORD68, TFEB, MIR6814, ZMIZ1, AP1S1, METTL2B, RPL13, FHAD1, LINC01711, STX16,
STX16-NPEPL1, MIR3127, MANBAL, ZMIZ1-AS1, CFAP53, MIR3142HG, TNFSF10, RNA5SP468, AKIRIN2, E2F4, CHML, DENND3, LINC01792, SH3GL1, RN7SL376P, IFFO1, MRPS18A, ZGLP1, C10orf105, ZHX2, NFIC, DPT, DUSP6, LAMP1, ADAM8,
KMT2C, ZBTB17, RNU6-339P, IFNGR2, SCARNA10, MIR4710, CHAF1A, MMP24, RNU6-807P, CSTB, KCMF1, RNU6-796P, RPUSD2, SNORA59A, RN7SL850P, PTTG1, PTRHD1, RPL34-DT, PRICKLE3, TFRC, ZFP37, SNAPC3, HEMK2, DCP1A, RAB6A,
IPO8, DNAI1, RNMT, ALKBH5, RRM2, RPS7, GEMIN6, MIMS1, DHPS, PDXP, ZC3HAV1L, NGLY1, LINC00336, BRK1, TRIM42, EXD2, SRSF7, RNVU1-21, NAT10, TXLNA, ATP13A1, WDR18, RAB7A, ATPAF2, LINC01411,
RPL34, TRIT1, ID2, ZNF484, OSMR, FAM234B, KNSTRN, BHLHE41, OSMR-DT, SLC35E1, RIPOR1, STC2, LY6K, RIT1, GID4, SLU7, ITGB2-AS1, ENO1, BSCL2, ZNF81, ZNF175, ENO1-AS1, MIR155HG, RNU6-919P, LINC01320,
CENPO, PRR7-AS1, LINC01679, PPP1R3C, MIR3124, CLCN6, DLK2, SH3BGRL2, CDK5RAP3, SERTAD1, PLOD3, NOCT, ZFAT, KDM2B, MIR6090, OLMALINC, ZNHIT1, B4GAT1, ENKUR, ANKRD37, NFIL3, GADD45GIP1, TNFRSF10A-AS1, ESRP2, RNU4-38P,
RNA5SP341, SALRNA1, SH3BP5L, PLEKHA2, RNU6-792P, LITAF, LRP2BP, ANAPC15, PYCARD-AS1, SNORD95, SYTL3, PTPN14, ST18, PTPRE, USP3, STC1, NAP1L1, CDH23-AS1, MIR4780, FAM174B, SEC61G, RNU6ATAC33P, ASB14, POFUT4, NEDD4L,
ARPC2, PDK1, DENND4B, ANKZF1, FBXO17, ATG9A, MIR3924, FKBP2, CPE, ZNF45, TRAV9-1, CCDC57, ACOT11, GNA13, MNT, MIR1249, BTG1, MIR4425, PYCARD, RNA5SP180, RNA5SP410, MIR4799, HNRNPK, GAL, NAMPT,
LINC00111, DEAF1, RMI1, MTHFR, AK4, FAM219A, LINC00702, ABLIM3, SPNS2, ACTR1B, ZNF628, LNPK, EMILIN1, C2orf92, IL18BP, HAMP, AKAP19, MIR619, MGAT5, CDK18, ARID3C, FOLR3, PRR7, RNA5SP411, LINC02227,
TSKU, RNF10, CRISPLD2, AVIL, TBX18-AS1, SPAG4, LINC02167, LONRF3, RNA5SP412, SNORA1B, SFXN3, RNU4-8P, ZSCAN20, TNK2-AS1, PDZD7, GNG3, LINC02214, DYRK2, RNA5SP413, LINC01619, RNU4ATAC14P, SNORD96A, MALL, KCTD12, BIN1,
RN7SL328P, MPG, MIR3202-1, PLOD2, ST3GAL5, XRN1, LINC01118, ZNF383, LINC01119, NOP14-AS1, CFLAR, MIR6809, PDIA2, PHF19, SLC75A1, RAPGEF3, EGFR-AS1, DSCAML1, ST3GAL5-AS1, RNU6-710P, COQ5, GNA15, LINC01353, MGLL, RNU6-436P,
ERO1B, ARHGAP26-IT1, TBX6, RNU6-921P, LINC01173, ZNF585B, VPS37C, RHBDF1, ID2-AS1, MIR3922, EVL, MYH13, RNU6ATAC38P, TAFA3, BRMS1, SSPN, LGALS14, CYMP-AS1, MRPL23, OR5B12, CD81-AS1, MED24, SLAMF6, FNDC3B, N4BP3,
MIR548C, RNU7-193P, CASC8, HS1BP3-IT1, LINC00900, MYEOV, DMXL2, LINC02015, RNA5SP324, DEPP1, RNU6-1180P, MIR29B2, RN7SKP259, RNA5SP414, INHBA, MIR1208, CXCR4, DPYSL5, MIR378I, WDR25, TMEM140, KAZN, SNORA27, ARLN, SH3GL2,
HMG20B, N4BP1, SIMALR, CD1C, ZNF692, ZNF672, GSN-AS1, TIFAB, LFNG, LINC01348, SPAG9, NUPR1, SMIM3, WARS1, SNORD102, MIR29C, FLG, RACK1, RN7SKP191, MIR6773, NOG, ZNF157, RNY4P24, ANKRD61, OR51T1,
RNU1-83P, C9orf50, TRDMT1, C11orf86, LINC02541, FTH1, CD109, PAX2, CEBPB, TXNRD1, AHSG, RNU6-304P, HOXB7, XCL1, RAI1, SEC14L2, H1-6, RANGAP1, DYNLT1, MIR548J, LINC01039, GOLPH3, LINC00996, PFKFB4, LINC01989,
CD81, COL23A1, RNU6-242P, C1QL1, AP5Z1, EPHA2, SNORD89, NKILA, ZNF101, SHISA8, IGF2R, RNA5SP415, MTUS1, SIGLEC7, ZFP36, CEBPB-AS1, MIR3142, PLB1, ATF5, KLHL36, LINC00339, MFSD12, OLFM4, LINC02482, OST4,
ITGAE, HMGN4, MIR196A1, NFKB2, CYP4X1, BCL3, LINC02130, VEGFB, RASAL1, TNK2, RN7SKP168, ZG16B, RIN2, KIRREL1-IT1, B3GALT1, ZNF295-AS1, THRA, B3GNT4, NCAPG2, KRABD3, CHMP6, SLC15A4, LINC00501, IL4I1, CDKN2B-AS1,
NLRP3, PTP4A2, LINC02376, CACNB2, SMC3, FRMD4A, KLF9, RNU4-74P, AGTRAP, SLC7A1, LINC01656, NUP62, MIR548BB, FMN1, LINC00974, PMEPA1, RABGGTA, LIF, UCN2, MIR1303, RNA5SP416, EPDR1, TMEM123, CDKN2A, GPR141,
AKR1B1, PPP1R14B, HPCAL1, LINC01775, RNU4-47P, LINC01635, LINC01258, GATC, CPLX4, RNA5SP417, TRIAP1, PKD1L1, LIF-AS1, STEAP3-AS1, MIR718, IRAK1, MIR4653, TNFRSF13C, ZBTB21, OXSM, ENTPD8, PHLDA3, MIR6823, RNU4-18P, PRSS35,
SYK, ENPP3, FANCD2OS, MIR4711, FDX2, ELMO3, RN7SKP227, LINC01960, LINC02554, MED23, RNU6ATAC39P, MIR26A2, PTPRJ-AS1, ZDHHC7, PLA2G15, SLC37A2, ZBTB38, PPM1M, RPL21, PANDAR, RNU6-482P, CUL1, LINC02340, RNA5SP418, RNU6-665P,
CCDC32, RNU1-24P, RNU6-117P, MIR3687-2, PPM1J, FAM107B, TBC1D22A, CCN1, RN7SL184P, SNORA14A, RNA5SP444, PDCD6, SH2B3, MIR4530, FBXO4, IGF2BP3, ZNF248, HMOX1, SIGMAR1, MIR3648-2, GNAT2, RNU6-776P, SPATA12, RAC2, KCNG4,
PTPRB, SMCR2, DAND5, SNORA80E, RNU1-138P, TTK, NDUFA7, MIR579, GALT, SNORA11F, MIR3679, KIAA0513, RN7SL186P, TGM2, MIR3649, UGT1A6, PEX26, TUBA8, KCNA2, FOXN3-AS1, TLE3, RNA5SP419, MKLN1, LINC02086, H4C3,
OLFM2, LINC-PINT, RAB40C, ABRA, DCANP1, ATP1A2, TBC1D1, RNA5SP420, DCTN3, CHCHD1, MIR6070, CDKN1A, RNU6-141P, TAS2R60, RNU6-319P, RN7SL635P, RNU7-18P, RNA5SP409, HOXB-AS4, CDK5R2, TSNARE1, LINC00298, IGF2BP2, HCG11, RPS28,
CDH23, LINC02317, KHK, SFXN5, JADRR, CPB2-AS1, RNA5SP421, RGS11, LINC00642, MIR4751, ZC3H13, RNA5SP408, PRR15L, PPP1R37, PTGES, RNU4-84P, LINC02212, BCL6, MIR7-1, LINC02479, VIL1, SLC22A11, FGR, TNFRSF6B, TEX36-AS1,
MIR629, RNA5SP422, BMF, DNAJC4, NAT14, LAMTOR1, SLC29A3, RCBTB2, MAG, BMF-AS1, AGPAT2, RNA5SP423, LINC00294, PFKP, GPR68, SNORA80D, WFDC3, DNTTIP1, MED29, RRP1, CSF1R, RNA5SP407, CFAP45, ERMN, PAF1,
GJB6, MIR4259, EEF2K, UBTD1, ARHGEF3, WDR83OS, RNA5SP406, MTMR4, MMS19, LRRC25, WWC1, TM2D3, ZC3H7B, SSBP4, GEMIN7-AS1, RNU6-313P, DCSTAMP, THSD1, MIR7152, RNU7-53P, SGF29, RNU6-1083P, RNU6-999P, PBDC1, TLR3,
CELSR1, SLC28A1, RAD23A, HSPB1, LIPC-AS1, ALDH1A2, PLEKHG2, RN7SL385P, CCDC91, TMEM187, MIR583, JPT2, CMTR2, ITGB2, H2BC4, LATS2-AS1, RASL11A, RIN1, RN7SL362P, PLCB3, MIR2277, RNA5SP45, H2AC6, FTSJ1, ZSCAN23,
ABCB6, HCFC1, OXER1, TRIM72, BOK, PRAG1, HOXB9, CRK, CD300E, RNF157, BOK-AS1, MIR155, MOB1A, RNA5SP458, RNA5SP358, GAL3ST1, AMPD2, MIR1976, TMEM94, CALM1, ELL2, SIGLEC9, ADSS1, PRX, TMEM80,
SYP-AS1, RAPGEF1, CAMK2G, PPP4R2, MIR6728, SEPTIN4-AS1, IGSF23, CAV1, PC, FFAR2, ZSWIM8, RN7SL260P, PKP1, CRTC2, RPS6KA1, UGT1A5, ISOC2, YPEL3, LINC01101, CCND2-AS1, DDAH1, ELF3-AS1, SLC25A37, PLCL2-AS1, ANKRD33B,
RIMOC1, MYHAS, MIR4743, BAK1, MDGA1, UBALD2, RN7SKP293, LINC02424, DPEP1, TRAV10, USF2, LINC01740, SSC5D, EPS8L2, PLIN4, TRERNA1, RNU6-502P, SLC5A4-AS1, OSM, MLXIP, LACTB, PTGS1, FXYD2, TGM1, SYP,
KLHL31, OR5B2, CDKL4, RPL10A, ADORA3, SSC4D, TRPT1, CCDC190, RNA5SP359, CLEC2D, HCFC1-AS1, MIR328, MARCHF2, MRAS, NWD1, TMEM121B, WT1-AS, RNU4-63P, RNA5SP170, NUDT22, FOXL1, TWF2, WT1, VWF, RNA5SP489,
LINC02303, MYADM, ARHGAP18, RMND5B, LINC01664, MMP24OS, IRGC, TMPRSS6, ZPLD1, XXYLT1-AS2, SNORD38C, PLP2, SLC48A1, SLC16A3, SMIM2-IT1, CROCC, CDT1, FBXW9, CLRN3, MIR6730, OR1C1, CMTM3, EDDM3A, MIRLET7G, RNA5SP433,
ASCC1, RNU6-708P, SKI, PYDC1, RNU1-4, INHBA-AS1, STK16, DIPK1B, GLB1L, MIR6810, TRIM56, TRAV8-1, RNU6-501P, RFPL2, WDR83, RASSF3, CCND2, TAGLN2, LCA5L, MAN2B1, TBC1D8, ELF3, SH3BGR, RIPOR3, CNOT11,
IL38, HEXD-IT1, LINC00887, RNU6-903P, MOB3C, STXBP1, BTG2-DT, STXBP2, MKNK1, MIR4703, PISD, GINS4, ZFAND2A, BTG2, SEC14L6, CRB2, RNU6-71P, RHOC, MIR7111, RN7SL111P, RNA5SP282, RNU2-53P, GRIN3B, C1orf162, LINC02580,
CHIT1, LGALS3, RN7SL491P, ASIC2, PLIN3, NTMT1, MIR5699, RN7SL36P, AGBL5-IT1, LINC00656, TPM2, MIR6515, RN7SL736P, LINC01500, CERK, MIR6508, RAF1, SH3TC1, MIR6737, CCR6, RNU7-159P, BCL2A1, RNASEH1, MIR8085, RETN,
GIPC3, SIVA1, FAM193B, PLCXD3, RNA5SP124, RNASEH1-DT, OR5H1, SPACA5, LINC01447, GAPLINC, ZNF221, RNU2-70P, MIR3138, COX5B, ARHGDIG, MAPK8IP3, LGALS1, HCK, EIF3F, TSPAN2, LINC01765, SIRPA, MIR4669, UVSSA, MAD2L1,
MOGAT3, PCAT5, ZNF182, JAKMIP2-AS1, FAM230C, ASB6, CLK3, LMNB2, TRIM52, ANO6, SLC38A5, TRIM52-AS1, RNU6-1113P, IL31, LRRC43, RNF185, MIR3667, LINC02017, MIR3928, RPP25L, RNU6-297P, TRIB3, IL21R-AS1, CELA3A, PVR,
ATG101, CLMB, SLC9A8, HNRNPUL2, HNRNPUL2-BSCL2, RNU6-1098P, MIR8056, CCDC152, STARD4, EAF1, LINC02915, MYO1C, SMIM2, UMODL1, AIMP2, CAST, JRK, ZNF487, PMS2, SULF2, RNU6-855P, INF2, LINC00880, TCP10L2, STARD4-AS1,
CALR, CCDC93, SPTLC2, ANAPC16, ZNF22, ATP9A, PPP4R1-AS1, PPP4R1, UGT1A7, GLIS3-AS1, TTC9C, LINC00207, UGT1A4, RNA5SP482, MIR4648, RNF220, PRG2, RNU7-19P, FETUB, MYCL, ZNF22-AS1, RN7SL174P, MRPL4, KIF2A, PRCD,
PCP2, MIR33A, NDRG1, PRSS21, LINC02028, RNU6-758P, TIGAR, MIR638, HSF5, SNX19, SERTAD3, BOLA3-DT, CYREN, BOLA3, LINC01547, SLC2A3, TNFRSF10B, SSH1, SLX9, VTRNA2-2P, FCGR3B, NECAB2, CNN1, APOH, RASEF,
TNFAIP8, RNU6-176P, GUCY2EP, MED15, RN7SL771P, KLHL22, CFAP73, RNU6-25P, NOP2, TSSC4, FBXL15, ADIPOR2, CYTIP, FAM124A, BRD9, SIX1, LRRC45, LINC01494, PSMC1, ETS2, COLEC11, MIR6124, TXN2, LRRN4CL, TRIP13,
NUDT16L1, MCTP1, LMNA, KRT19, DNM2, GPR160, LINC01479, TICAM1, LINC01141, SULT1C3, LINC01913, MALT1, MIR6740, SEMA3C, LINC02004, GMIP, RN7SL341P, CDH19, RNA5SP483, MPND, LINC00626, NUAK2, SERPINB6, LINC01259, MIR4777,
RNA5SP155, MEX3A, CENPX, DDX41, DNMBP-AS1, PXN, DAO, LARP1, TJAP1, CCDC28B, LINC02578, ZGPAT, CDKN2B, COL8A1, CLDN15, RGS7, RN7SL851P, LYSMD2, TMOD2, ABCA1, RNU6-236P, AFAP1, AHDC1, RNU6-972P, DOK7,
PTTG1IP, IL11RA, PCARE, B3GALT5-AS1, MTMR6, RN7SKP24, ARFRP1, HCCAT5, TTN-AS1, RTN4RL2, LYN, EIF6, OR51A7, PPP1R9A, MIR4638, WDR1, SULT1C2, KCNMB2, TRIM41, PORCN, SACK1C-AS1, RNU2-6P, EIF2B2, CREB3L4, SLC16A6,
TCEA3, AP1S3
